pmm2
Homo sapiens, Harmonizome dataset GeneRIF Biological Term Annotations

phosphomannomutase 2. The protein encoded by this gene catalyzes the isomerization of mannose 6-phosphate to mannose 1-phosphate, which is a precursor to GDP-mannose necessary for the synthesis of dolichol-P-oligosaccharides. Mutations in this gene have been shown to cause defects in glycoprotein biosynthesis, which manifests as carbohydrate-deficient glycoprotein syndrome type I. [provided by RefSeq, Jul 2008] (NCBI Entrez Gene Database, 5373)

Set type: biological term
Association: gene-biological term associations from literature-supported statements describing functions of genes
Measurement: association by literature curation

Genes (2):
ABCA1, PMM2
